Organism: Bos taurus
Source: Gene Ontology annotations
Aspect: biological process
Evidence codes: IBA biological aspect of ancestor; IEA electronic annotation; IMP mutant phenotype; ISA sequence alignment; ISS sequence or structural similarity

Genes annotated directly (11):
- FKBP1A (FKBP prolyl isomerase 1A): involved in, ISA PMID:11341768
- IKBKG (inhibitor of nuclear factor kappa B kinase regulatory subunit gamma): involved in, ISS; IBA
- IRAK1 (interleukin 1 receptor associated kinase 1): involved in, IEA; IBA
- LURAP1 (leucine rich adaptor protein 1): involved in, IEA; IBA
- NOD2 (nucleotide binding oligomerization domain containing 2): involved in, ISS; IBA; IEA
- PRL (prolactin): acts upstream of positive effect, IMP PMID:17183084
- S100A12 (S100 calcium binding protein A12): involved in, IEA; IBA
- SHARPIN (SHANK associated RH domain interactor): involved in, ISS; IBA
- TICAM1 (TIR domain containing adaptor molecule 1): involved in, IEA; ISS; IBA
- TIFA (TRAF interacting protein with forkhead associated domain): involved in, IEA; ISS; IBA
- TRAF6 (TNF receptor associated factor 6): involved in, ISS (occurs in fibroblast); ISS; IEA

Genes annotated directly: involved in, IBA (18):
- CD40LG (CD40 ligand)
- CHUK (component of inhibitor of nuclear factor kappa B kinase complex)
- IKBKB (inhibitor of nuclear factor kappa B kinase subunit beta)
- IL1A (interleukin 1 alpha)
- IL1B (interleukin 1 beta)
- IRAK2 (interleukin 1 receptor associated kinase 2)
- IRAK4 (interleukin 1 receptor associated kinase 4)
- LOC516599 (tripartite motif-containing protein 5)
- LTA (lymphotoxin alpha)
- LTB (lymphotoxin beta)
- S100A4 (S100 calcium binding protein A4)
- TICAM2 (TIR domain containing adaptor molecule 2)
- TNF (tumor necrosis factor)
- TNFSF14 (TNF superfamily member 14)
- TNFSF15 (TNF superfamily member 15)
- TRIM13 (tripartite motif containing 13)
- TRIM5 (tripartite motif containing 5)
- UBD (ubiquitin D)

Genes annotated directly: involved in, IEA (67):
- AJUBA (ajuba LIM protein)
- ALPK1 (alpha kinase 1)
- ANKRD17 (ankyrin repeat domain 17)
- BIRC2 (baculoviral IAP repeat containing 2)
- BIRC3 (baculoviral IAP repeat containing 3)
- CAMK2A (calcium/calmodulin dependent protein kinase II alpha)
- CARD11 (caspase recruitment domain family member 11)
- CARD9 (caspase recruitment domain family member 9)
- CASP1 (caspase 1)
- CD40 (CD40 molecule)
- CD74 (CD74 molecule)
- CFLAR (CASP8 and FADD like apoptosis regulator)
- CLEC4D (C-type lectin domain family 4 member D)
- DAB2IP (DAB2 interacting protein)
- DDRGK1 (DDRGK domain containing 1)
- DDX21 (DExD-box helicase 21)
- EDA2R (ectodysplasin A2 receptor)
- EDAR (ectodysplasin A receptor)
- EIF2AK2 (eukaryotic translation initiation factor 2 alpha kinase 2)
- ERC1 (ELKS/RAB6-interacting/CAST family member 1)
- F2RL1 (F2R like trypsin receptor 1)
- FADD (Fas associated via death domain)
- FLOT1 (flotillin 1)
- HTR2B (5-hydroxytryptamine receptor 2B)
- IKBKE (inhibitor of nuclear factor kappa B kinase subunit epsilon)
- IL1RAP (interleukin 1 receptor accessory protein)
- ILK (integrin linked kinase)
- INAVA (innate immunity activator)
- IRAK1BP1 (interleukin 1 receptor associated kinase 1 binding protein 1)
- JMJD8 (jumonji domain containing 8)
- LTBR (lymphotoxin beta receptor)
- LURAP1L (leucine rich adaptor protein 1 like)
- MALT1 (MALT1 paracaspase)
- MAP3K13 (mitogen-activated protein kinase kinase kinase 13)
- MID2 (midline 2)
- MTDH (metadherin)
- MYD88 (MYD88 innate immune signal transduction adaptor)
- NFAT5 (nuclear factor of activated T cells 5)
- NOD1 (nucleotide binding oligomerization domain containing 1)
- NUP62 (nucleoporin 62)
- PELI2 (pellino E3 ubiquitin protein ligase family member 2)
- PRDX3 (peroxiredoxin 3)
- PRKD1 (protein kinase D1)
- PSMA6 (proteasome 20S subunit alpha 6)
- PYCARD (PYD and CARD domain containing)
- RBCK1 (RANBP2-type and C3HC4-type zinc finger containing 1)
- REL (REL proto-oncogene, NF-kB subunit)
- RELA (RELA proto-oncogene, NF-kB subunit)
- RIPK1 (receptor interacting serine/threonine kinase 1)
- RNF31 (ring finger protein 31)
- SLCO3A1 (solute carrier organic anion transporter family member 3A1)
- STING1 (stimulator of interferon response cGAMP interactor 1)
- TBK1 (TANK binding kinase 1)
- TFRC (transferrin receptor)
- TGFB1 (transforming growth factor beta 1)
- TIFAB (TIFA inhibitor)
- TLR3 (toll like receptor 3)
- TLR7 (toll like receptor 7)
- TLR8 (toll like receptor 8)
- TLR9 (toll like receptor 9)
- TNFRSF11A (TNF receptor superfamily member 11a)
- TNFRSF19 (TNF receptor superfamily member 19)
- TNFRSF1A (TNF receptor superfamily member 1A)
- TRADD (TNFRSF1A associated via death domain)
- TRAF5 (TNF receptor associated factor 5)
- TRIM32 (tripartite motif containing 32)
- TRIM8 (tripartite motif containing 8)

Genes annotated directly: involved in, IBA; IEA (16):
EDA MAP3K7 PIM2 RIPK2 S100A13 S100B TAB2 TAB3 TIRAP TNFSF11 TNIP2 TRAF2 TRAF3IP2 TRIM38 TRIM62 UNC5CL

Genes annotated directly: involved in, ISS; IEA (7):
DHX36, F2R, GAPDH, PBLD, PRKCB, RHOA, TERF2IP

Genes annotated directly: involved in, ISS (8):
CTH, CLEC6A, GJA1, ADIPOQ, DDX1, ATP2C1, PPM1A, CLEC7A

GO term: positive regulation of canonical NF-kappaB signal transduction
Any process that activates or increases the frequency, rate or extent of a canonical NF-kappaB signaling cascade.
Identifier: GO:0043123
Synonyms: activation of I-kappaB kinase/NF-kappaB cascade; positive regulation of I-kappaB kinase/NF-kappaB cascade; positive regulation of I-kappaB kinase/NF-kappaB signaling; up regulation of I-kappaB kinase/NF-kappaB cascade; up-regulation of I-kappaB kinase/NF-kappaB cascade; upregulation of I-kappaB kinase/NF-kappaB cascade
Parent terms: is a regulation of canonical NF-kappaB signal transduction; is a positive regulation of intracellular signal transduction
Regulates: positively regulates canonical NF-kappaB signal transduction
